Organism: Homo sapiens
Source: Gene Ontology annotations
Aspect: biological process
Evidence codes: IEA electronic annotation; ISS sequence or structural similarity

Genes annotated directly (1):
- TMEM182 (transmembrane protein 182): involved in, ISS; IEA

Further genes annotated to more specific terms (4):
PTGFRN, CD9, MYMX, CD81

GO term: myotube differentiation involved in skeletal muscle regeneration
The process in which a relatively unspecialized cell acquires specialized features of a myotube cell. Myotube differentiation starts with myoblast fusion and the appearance of specific cell markers (this is the cell development step). Then individual myotubes can fuse to form bigger myotubes and start to contract. This process occurs as part of the process of skeletal muscle regeneration. Myotubes are multinucleated cells that are formed when proliferating myoblasts exit the cell cycle, differentiate and fuse.
Identifier: GO:0014908
Parent terms: is a myotube differentiation; part of skeletal muscle tissue regeneration
Child terms with annotated genes: myoblast fusion involved in skeletal muscle regeneration (4); myotube cell development involved in skeletal muscle regeneration (1)
